Epha7
Mus musculus, miEAA, miRTarBase mature

microRNAs (15):
mmu-miR-142a-5p, mmu-miR-743a-3p, mmu-miR-335-3p, mmu-miR-466l-5p, mmu-miR-466d-5p, mmu-miR-466k, mmu-miR-599, mmu-miR-694, mmu-miR-17-5p, mmu-miR-668-3p, mmu-miR-466i-5p, mmu-miR-340-5p, mmu-miR-7b-5p, mmu-miR-1970, mmu-miR-743b-3p
